Transcription factor: OSR2 (odd-skipped related transciption factor 2)
Species: Homo sapiens
Database: ChEA3 tissue library, cervix
Content: genes co-expressed with the factor in samples of this tissue

Co-expressed genes (300):
CD248, LCNL1, FMOD, SALL1, WT1, ZCCHC24, CNTN4, XPNPEP2, CLDN23, RP11-578F21.10, FGF7, GPC6, CXCL12, ZEB1, PWWP3B, ADAM33, CPXM1, RASL12, ANGPTL2, PDGFRA, TSPAN9, MAPK10, ADAMTS5, MXRA8, MASP1,
PLAAT5, SYNDIG1, COL1A2, C1R, SERPINF1, EBF3, HSPB6, DDAH2, RNF144A, PRRX1, SMPDL3A, TWIST1, MAP6, PLPP1, NDN, FOXO1, MICU3, WNT2, CAPN6, TMOD1, ABCA8, PDZRN3, PGM5P4, ZDHHC14, HOXD13,
FAM162B, SLC40A1, NBL1, SLC2A10, MAP1A, METTL24, PAM, ANPEP, PCDHB5, PLPP4, WBP1L, C1S, LRFN5, CEMIP, AC026369.1, FAM20A, NIPAL2, PBXIP1, TRPC4, DCN, HGF, PCDHGA2, MLPH, ISLR, COL14A1,
VAT1L, OLFML2B, COL24A1, PCDHA7, PCDHA3, BCL2L10, PCDHA6, PENK, ATOH8, PCDHB3, PF4V1, CRHR1, ST6GALNAC5, KDR, FGF10, FBLN5, IRS1, HFM1, ANKRD35, CCDC71L, MAGEH1, HEPH, EVA1B, RET, SNX9,
ABCA6, SSC5D, FBLN1, HOXD12, PCDHGB2, SNAP91, EMILIN1, PCDHGA4, CYBRD1, GSC, CLMP, TMEM100, RSPO1, ITM2B, SPON2, CNRIP1, ZNF454, MAF, PCDHB7, FRZB, LOC100421166, SOBP, TPRG1L, ZIM2, SERPING1,
PCDHGB4, SPHKAP, WIPI1, MAN1A1, MEDAG, MMP2, PCDHGB7, ZNF521, PCDHGA3, RBM24, TBC1D3E, GPRASP1, RAMP1, OLFML3, NR2F2, CTSO, PCDHA8, AMOT, ESR1, TIMP2, PCDHB4, RBMXP4, C11orf87, SELENOP, DCAF12L2,
IL1R1, C1QTNF5, MLC1, CYS1, TWIST2, FAM131B, TCEAL2, EVX2, PDGFRB, RP11-137N23.1, CD81, DCHS1, COLEC12, POMC, AXIN2, STON1, TRHDE, COL6A3, TMEM132D, EPHB6, CNTNAP3P1, RFX8, TMEM196, DIRC1, HYDIN2,
LRCH2, S1PR3, SAP30L, RP11-798K23.5, NLGN1, RAB23, RTL5, KERA, ALAD, EFEMP2, BRINP1, PAMR1, COL6A2, SLC7A8, KCND2, FAP, MAP3K5, TMEM204, NFATC4, WWTR1, NPR2, DIRAS3, HOXA13, KANK2, ZNF502,
MAGED4B, HSD17B14, PTGDR, AEBP1, LUM, CTSK, THBS2, PCDHGA12, FKBP7, HPSE2, ASCL1, SERP2, PTPN21, KLF17P2, TPST1, SFRP1, MTCL3, DBX2, LL0XNC01-240C2.1, RP5-981L23.2, H2BW2, EDNRB, MAGED4, LRRC66, RASSF3,
PTPRN, MFGE8, KL, PARVA, SGCD, RP11-703I16.3, PROS1, PURG, SHC3, DIXDC1, CPZ, PDGFD, SH3PXD2B, XG, CDO1, CDH11, PCDHGA11, ACSS3, MMP16, C14orf132, RMDN2, CLIP3, ZNF135, MDFIC, PTGFR,
OLFML1, MRAS, OR13E1P, MYZAP, EPYC, ELFN1, EYA2, GNG8, TECTA, RAB13, EMILIN2, NEFM, LTBP1, GPR88, GNA14, DOK5, C8orf48, GAS1, LIMS4, GTF2IP4, VCAM1, GSTA4, ATP5PBP5, ARMCX1, WNT5B,
TCEAL7, BACE1, TRO, NPTX2, ID4, S1PR1, GRIA3, TFAP2D, ADAMTS1, AGTR1, ANTXR1, BNC2, MDK, C1QTNF7, VGLL2, COL6A1, MEGF10, TSHZ3, PNMA8B, PKIG, SNCAIP, AKR1C1, FBH1, FAIM2, FNDC4
